Relations of Homo sapiens LINC01232 in curated interaction databases, through Pathway Commons

LINC01232 interacts with AIMP1 (BioGRID) [PMID 32814086]; DDX3X (BioGRID) [PMID 32814086]; EEF1D (BioGRID) [PMID 32814086]; HNRNPA2B1 (BioGRID) [PMID 32814086]; HNRNPD (BioGRID) [PMID 32814086]; MATR3 (BioGRID) [PMID 32814086]; RBMX (BioGRID) [PMID 32814086]; RPS3A (BioGRID) [PMID 32814086].